# FLVCR1-related retinopathy with or without ataxia

Organism: Homo sapiens
Source: GenCC gene-disease validity submissions

Genes (1):
- FLVCR1 (FLVCR choline and heme transporter 1): definitive (autosomal recessive, ClinGen) PMID:21070897 PMID:21267618; strong (autosomal recessive, PanelApp Australia) PMID:21070897 PMID:21267618

Identifier: MONDO:0100449
